# negative regulation of myotube differentiation (GO:0010832)

Organism: Mus musculus
Source: miEAA, GO Annotations indirect mature

microRNAs (36):
mmu-let-7d-5p mmu-miR-10a-5p mmu-miR-124-3p mmu-miR-125b-1-3p mmu-miR-129-5p mmu-miR-133a-3p mmu-miR-136-5p mmu-miR-139-5p mmu-miR-140-5p mmu-miR-146a-3p mmu-miR-146a-5p mmu-miR-146b-5p mmu-miR-155-5p mmu-miR-1a-3p mmu-miR-206-3p mmu-miR-22-3p mmu-miR-2861 mmu-miR-29a-3p mmu-miR-29b-3p mmu-miR-29c-3p mmu-miR-301b-3p mmu-miR-3084-3p mmu-miR-30a-5p mmu-miR-30d-5p mmu-miR-3110-5p
mmu-miR-34a-3p mmu-miR-34a-5p mmu-miR-34b-5p mmu-miR-34c-5p mmu-miR-380-3p mmu-miR-381-3p mmu-miR-421-3p mmu-miR-452-5p mmu-miR-495-3p mmu-miR-5101 mmu-miR-741-3p
